PMC6961210-mmc4.xlsx-Brain DOWN-Ensembl Gene ID
Homo sapiens, Enrichr library Rummagene signatures

Study: PMC6961210
Set type: gene sets mined from supplementary tables of open-access papers
Resource: https://rummagene.com/

Labelled down (555):
PLEKHG4, ATF6B, SGSH, CCDC24, WASH4P, SPOUT1, EZH1, TAF6L, SART1, ZRSR2P1, ULK3, RABEP2, SKIC2, USP51, TRIM52, ABHD14B, RAD9A, DLL1, RNASEK, GPS2, NEK8, ARFGAP1, KMT5C, SPSB3, CDK11A,
BRICD5, CROCC, PARP10, CCNL2, ANKDD1A, SYTL1, DDTL, DHFR, CDK3, ROM1, NEIL1, VPS16, AP5Z1, HOOK2, UBE3B, GSE1, STX16, ARHGEF1, DDX51, STAB1, MXD3, LTO1, WHR1, ZNF687, DDX39B,
CENPT, PIGG, FAM193B, ZNF557, TRMT1, C1QTNF6, PARP3, RHBDL1, MNMIP1, PPP1R3E, ANKS3, CREBZF, TMEM219, GET4, AKAP8L, KLHL17, LRRC23, MAU2, SLC49A3, ZKSCAN3, SSH3, ABCC10, MCF2L, ZNF846, ANKRD65,
CREB3L4, SETD4, TMEM143, FASTK, AP4B1, CFAP410, LEMD2, PLSCR3, RAB26, ZNF561, ERCC3, ZNF839, STK11IP, SYTL5, ZXDC, ARFRP1, TPCN1, YJU2B, SRC, PCGF3, WASH6P, CLK2, MROH6, SPACA6, MUS81,
MICALL2, HINFP, SETDB1, CRAMP1, PRR3, CIRBP, GTF2H4, DNASE1, GREB1, INTS11, KIFC2, TP53I13, LRRC75B, MSANTD2, KHDC4, CCDC154, MTFR1L, D2HGDH, ZNF688, LPIN3, EGFL8, DPY19L2, NDOR1, ERMARD, TMEM80,
ZBTB40, PAN2, IL11RA, GIPR, TK2, SYVN1, SNRNP70, UCKL1, SIRT3, ATXN7L2, ZBED5, ZFTRAF1, MTHFSD, CCDC78, RTEL1, RPP21, COQ8B, POM121B, PHLDB3, METTL17, NRL, DOCK6, FBXL6, WDR90, ZNF446,
SIRAL2, ANO8, CARMIL2, ANAPC2, SLC25A34, FBXW8, FAM219B, PHYKPL, PLEKHO1, GGA1, ZGLP1, PRPF39, MSH5, MAP3K12, TLE2, SYTL2, TRPV6, INPP5E, PILRB, ZNF276, E4F1, CCDC57, PPP1R16A, IQCN, NINL,
CBFA2T2, FBXW4, PPIL2, OSBPL7, FIBCD1, CHTF18, ZNF880, NIT1, ZNF775, USF1, HIP1R, RCCD1, SPTSSB, ACCS, DXO, GATAD1, CATSPER2, RECQL5, STAR, NR4A1, TAF1C, APBB3, POMT1, ELMOD3, VPS9D1,
MRNIP, SPG7, IRF3, LZTR1, PIGL, UNK, GSDMD, PNKP, FHIP2B, LRRC56, CEACAM19, PYROXD2, NEURL4, ADCK5, ALS2CL, FBXO46, MUTYH, KLC4, RABL2A, SLC35E2A, ZBTB46, DALRD3, USP40, POLM, TAFAZZIN,
CSAD, GPN2, VPS52, SLC27A1, VPS33B, GOLGA1, SAPCD1, PCYOX1L, KCNAB3, RSAD1, WDR13, CNKSR1, L3HYPDH, DELE1, GTF2IRD2, HDAC10, ZKSCAN4, ACBD4, NPY1R, PLCD4, PPP2R2D, MTERF2, ZNF692, COG7, TMEM234,
MOB2, ARHGEF10L, GTF2IRD2B, TUBGCP6, ACSF3, MISP3, HEMK1, RAB24, NOXA1, EME2, ZNF696, GIGYF1, FBRSL1, TLE5, SH3GLB2, WASH3P, CC2D1B, ZSCAN30, RAD52, ORAI3, PPP1R37, AMDHD2, OXLD1, IFT27, DDX12P,
SEC31B, LYRM9, RABGEF1, NOP53, ARGLU1, WBP1, LMF1, DDT, MATCAP1, ASIC3, ZNF251, ADAMTS10, HSF4, FCHSD1, DDX11L8, NAT9, SH2B1, SYMPK, TRPT1, UPF3A, MTMR11, FAM149B1, USP21, QTRT1, DPH1,
RAB4B, ZDHHC23, ZNF76, ZBTB12, PJVK, PAM16, SUGP1, ACP6, RABL2B, CDK10, CC2D1A, FCSK, ING4, CCDC183, SEMA4C, RHPN1, SETD6, HNRNPA1L2, IFT122, PPP1R35, PTGES3L-AARSD1, ZNF786, IKBKB, GSTT2B, MTG1,
WDR97, VMAC, KIAA1614, ME3, SLC24A1, DDX11, MRI1, POM121C, AMT, USP35, GGA3, TRIM45, ZNF354B, SLC27A3, UPK3BL1, ADARB1, ZNF384, EHMT1, SPIRE2, HNRNPL, ZNF558, DRC4, HEXD, PLA2G6, WDR6,
PABPC1L, ADCY4, GSTM2, CDH24, PANK4, AUP1, NDST2, CDK5RAP3, WDR27, DCAF8, LRRC14, ZDHHC11, GSTT2, HCN3, DIP2A, UCN, CDAN1, TSEN54, ARRDC1, OBSL1, ABCB8, SDR39U1, ABCC5, ACOT8, KATNIP,
PRSS53, IFT140, RGS11, COQ4, ZNF653, PRPF3, FBF1, PHKA2, ZNF512B, WASHC1, CRELD1, PCBD2, NRBP2, PAXX, RWDD2A, MZF1, TRPM4, TNS2, GPR108, TMEM175, TNFRSF14, SETMAR, ZBTB48, ZGPAT, INO80B,
CDK11B, ANXA9, CIAO3, MIEF2, NPHP3, TMCO6, PLIN5, ST3GAL4, ATG4B, RHOT2, BRF1, SAT2, DPH7, ZNF562, SPPL2B, DPY19L2P1, PABPN1, RNF207, GATD1, METAP1D, ABHD17A, SZT2, PHKG2, ZDHHC11B, RNF31,
EFHC1, TRMU, LIME1, TOP3B, LLGL2, TTLL3, WASH2P, USP49, MC1R, ZNF471, AARSD1, ADCY6, DHRS4, ECHDC2, VPS37B, PCED1A, TRIM41, MAN2C1, NMRK1, CRTC2, PLXNB1, BCO2, ZMAT1, ENDOV, PNPLA7,
SAMD10, STK36, ZNF266, FRS3, HES1, IP6K2, RUSF1, ZBTB17, POLI, LUC7L, TMEM44, DHRS4L2, EIF4EBP3, NUDT22, WDR59, CEP131, PRR22, RGL2, CLBA1, ZNF740, TAOK2, UVSSA, POM121, LRSAM1, PRPF40B,
TSPAN31, MTCP1, ACBD6, CCDC61, ZNF124, POMT2, ULK1, P2RX2, PSMC1, THEM4, ENGASE, HNRNPA1, DPY19L2P2, GUCA1B, KAT5, SHFL, RHBDF1, INTS3, CA4, IFFO1, FAM228B, PIDD1, CUEDC1, TSC2, CORO7,
DNAJC17, TEPSIN, DMAP1, POU6F1, MKS1, CAPN10, ZNF136, SLC25A29, DHFR2, LTBP3, OGFOD2, DHRS4L1, PLCG1, TCTN1, SLC25A35, WDR73, FBXL8, DHX58, DGKQ, U2AF1L4, CFAP119, MTA1, SGSM3, MIGA2, ABHD16A,
L3MBTL1, HNRNPA1L3, MRPL38, ZNF670, TRAPPC14, P4HTM, PRELID3A, TCIRG1, BRAT1, SGSM2, PRR14, REX1BD, OSGEP, ASPSCR1, ACAD10, PPP6R2, PGGHG, NADSYN1, AMH, SLC35E2B, NPDC1, ZRSR2, IDUA, CHKB, LIN37,
GALNS, VARS2, AP1G2, ARHGEF19, LETMD1
